# L-leucine:2-oxoglutarate transaminase activity

Organism: Dictyostelium discoideum
Source: Gene Ontology annotations
Aspect: molecular function
Evidence codes: IBA biological aspect of ancestor; IEA electronic annotation; ISS sequence or structural similarity

Catalysis of the reaction:L-leucine + 2-oxoglutarate = 4-methyl-2-oxopentanoate + L-glutamate.

Genes annotated directly (1):
- bcaA (branched-chain amino acid aminotransferase): enables, ISS; IBA; IEA

Identifier: GO:0052654
Synonyms: L-leucine aminotransferase activity; L-leucine-2-oxoglutarate transaminase activity
Parent terms: is a branched-chain-amino-acid:2-oxoglutarate transaminase activity
